Organism: Mus musculus
Source: Gene Ontology annotations
Aspect: biological process
Evidence codes: IEA electronic annotation; ISO sequence orthology; ISS sequence or structural similarity

Genes annotated directly (1):
- Fitm2 (fat storage-inducing transmembrane protein 2): involved in, ISS; IEA; ISO

Further genes annotated to more specific terms (7):
Abcd1 Acot2 Acot7 Mmut Nudt19 Nudt7 Nudt8

GO term: fatty-acyl-CoA catabolic process
The chemical reactions and pathways resulting in the breakdown of a fatty-acyl-CoA, any derivative of coenzyme A in which the sulfhydryl group is in thiolester linkage with a fatty-acyl group.
Identifier: GO:0036115
Synonyms: fatty-acyl-CoA breakdown; fatty-acyl-CoA catabolism; fatty-acyl-CoA degradation
Parent terms: is a fatty-acyl-CoA metabolic process; is a sulfur compound catabolic process; is a purine-containing compound catabolic process; is a nucleoside phosphate catabolic process; is a fatty acid derivative catabolic process
Child terms with annotated genes: very long-chain fatty-acyl-CoA catabolic process (1); medium-chain fatty-acyl-CoA catabolic process (4); long-chain fatty-acyl-CoA catabolic process (2); butyryl-CoA catabolic process (3); propionyl-CoA catabolic process (3)
